Organism: Homo sapiens
Source: Harmonizome dataset DisGeNET Gene-Disease Associations
Set type: disease
Association: gene-disease associations curated from genetic association studies
Measurement: genetic association by data aggregation from genome-wide association and other genetic association studies

Genes (626):
ABCA1, ABCA4, ABCC8, ABCD2, ACACA, ACE, ACE2, ACKR3, ACSM3, ACTB, ADAM10, ADAMTS18, ADCYAP1R1, ADGRB2, ADH1B, ADIPOQ, ADIPOR2, ADM, ADORA1, ADORA2B, ADPRS, ADRA2A, AGER, AGT, AGTR1,
AGTR2, AHSA1, AHSG, AIF1, AIMP2, AKR1A1, AKT1, AKT1S1, ALB, ALDH2, ALDH7A1, ALOX15, ALOX5, ALOX5AP, ANG, ANGPT1, ANGPT2, ANGPTL1, ANGPTL4, ANXA1, ANXA6, AOC3, APEH, APEX1, APLN,
APOB, APOBEC1, APOE, APOH, APP, AQP4, ARHGEF7, ASCC1, ATF4, ATG13, ATG7, ATM, ATP2B1, AXIN2, BACE1, BAX, BCL11A, BCL2, BDNF, BIRC5, BMAL1, BMP7, BMS1, BRAP, BRINP3,
BSG, BTBD8, CACNA1B, CAD, CALB1, CAPN1, CARTPT, CASP1, CASP3, CASP4, CASP6, CASZ1, CAT, CAV1, CAV2, CBLIF, CBS, CBX5, CCK, CCL2, CCL3, CCL5, CCR5, CD14, CD200,
CD36, CD40, CD68, CDC42, CDK4, CDK5, CDK9, CDNF, CEACAM1, CEBPZ, CFTR, CIRBP, CKLF, CLDN5, CLDND1, CNR1, COASY, COL11A2, COL3A1, COL4A2, CP, CPB2, CREB1, CRK, CRMP1,
CRP, CSF2, CSF3, CST3, CTNNB1, CTSG, CTSS, CUX1, CX3CL1, CX3CR1, CXCL1, CXCL10, CXCL12, CXCL14, CXCL8, CYBB, CYP11B2, CYP1A1, CYP2C19, CYP3A4, CYP3A5, CYP4A11, CYP4F2, DAPK2, DCDC2,
DDC, DECR1, DENND11, DENR, DIO2, DKK1, DLG4, DNM1L, DPP4, DPYSL2, DSCAM, DUOX1, DUOX2, DUSP2, EBP, EDIL3, EDN1, EDNRB, EEF1A1, EFNB2, EGFR, ELANE, EMD, EMP1, ENO1,
ENO2, ENPP2, ENTPD1, EPHA4, EPHB2, EPHX2, EPO, ERCC6L, ESR1, ESR2, F10, F12, F2, F2R, F5, F7, FABP1, FABP2, FCN1, FGA, FGB, FGF2, FGF21, FGFR1, FLT1,
FOS, FOSB, FOXF2, FOXO3, G6PD, GABPA, GADD45B, GAL3ST1, GCG, GCLC, GDF1, GDF11, GDNF, GFAP, GH1, GJA1, GLP1R, GLUL, GOT1, GP6, GPER1, GPI, GPR17, GRAP2, GRIK2,
GRIN2A, GRIN2C, GRN, GSK3B, GSTK1, GSTM1, GZMB, H2AX, HAP1, HBA1, HBEGF, HCLS1, HES1, HFE, HGF, HIF1A, HMGB1, HMOX1, HOXC13, HP, HPGDS, HPX, HRG, HSP90B1, HSPA1A,
HSPA1B, HSPA4, HSPA5, HSPB1, HSPB2, HSPB3, HSPG2, HTRA1, HTRA2, ICAM1, IGF1, IGF1R, IL10, IL11, IL13, IL15, IL16, IL17A, IL18, IL1A, IL1B, IL1RN, IL21, IL22, IL2RB,
IL4, IL4R, IL6, IMMP2L, IMPA1, IRAK1, ISYNA1, ITGAM, ITGB1, ITPR3, JAK2, JAK3, JUN, JUNB, JUND, KCND2, KCNIP3, KCNK2, KCNK3, KCNN4, KDR, KHSRP, KIDINS220, KL, KLF2,
KLF6, KLK1, KLK4, KLK8, KMT2A, LAMC2, LAMP1, LBP, LCAT, LCN2, LDLR, LEP, LGALS2, LGALS3, LIF, LIG4, LILRB1, LIMK1, LMTK2, LOC102724560, LOC105371045, LPA, LPL, LRG1, LTA,
MAG, MANF, MAP2, MAP2K1, MAP2K3, MAP2K7, MAP3K11, MAP3K5, MAP3K7, MAP4K1, MAPK1, MAPK10, MAPK14, MAPK3, MAPK8, MAPK8IP1, MAPT, MAS1, MBL2, MC4R, MCOLN1, MDK, MFGE8, MGLL, MIF,
MMP12, MMP14, MMP2, MMP9, MOK, MRS2, MSTN, MT-CO1, MT-CO2, MTHFR, MTOR, MUC16, MYCN, MYD88, NAMPT, NCS1, NDRG2, NDRG3, NDRG4, NES, NEUROG2, NFE2L2, NFKB1, NGB, NGF,
NLN, NLRP3, NLRX1, NMNAT1, NOD2, NOS2, NOS3, NOTCH1, NOTCH3, NOX4, NOX5, NPAS4, NPPA, NPPB, NPR2, NPY, NR3C1, NR3C2, NR4A1, NR4A2, NRDC, NRP1, NTF3, NTN1, NUBP1,
NUCB2, OCLN, ODC1, OLIG1, OLR1, OPN4, OPN5, OPRM1, OR2AG1, OSBPL9, OTULIN, P2RY12, P2RY2, P3H4, PAEP, PARP1, PCSK1, PCYT1A, PDE4A, PDE4D, PDIK1L, PDK1, PDPK1, PDX1, PER1,
PFKFB3, PHB1, PIK3CA, PIK3CB, PIK3CD, PIK3CG, PIK3R3, PINK1, PLA2G4A, PLA2G7, PLAT, PLAU, PLG, PLK2, PLSCR1, POLDIP2, PON1, PON2, PON3, POSTN, POTEF, PPARG, PPIA, PPIG, PPM1D,
PPP1R13L, PRDX1, PREP, PRKCB, PRKCH, PRKN, PRNP, PROS1, PROZ, PSEN1, PSIP1, PSMG1, PSPN, PTEN, PTGDR, PTGER1, PTGER2, PTGIR, PTGIS, PTGS1, PTGS2, PTK2B, PTMA, PTPN22, RAB7A,
RAB7B, RAC1, RAF1, RAMP1, RAMP2, RBP4, RBPJ, REN, REST, RETN, RGMB, RIPK1, RIPK3, RNF146, RNF19A, RNF213, RNH1, ROCK2, ROS1, RPL13A, RPS6KB1, RTN4, RTN4R, RYR1, S100A11,
S100B, S1PR2, SAA1, SCARB1, SCG2, SELE, SELENBP1, SELP, SEMA3A, SEMA4D, SEMA6A, SERPINB2, SERPINB6, SERPINC1, SERPINE1, SERPINE2, SERPINF1, SERPINF2, SETD2, SFTPD, SHC3, SIGLEC7, SIRT1, SIRT2, SIRT3,
SLC12A2, SLC12A5, SLC19A1, SLC1A2, SLC2A1, SLC33A1, SLC35A1, SLC5A1, SLC6A1, SLC8A1, SLC8A2, SLC8A3, SLC9A1, SLC9A6, SLCO6A1, SMAD3, SMARCA4, SMG1, SMTN, SOD1, SOD3, SP1, SPAG11A, SPAG11B, SPHK1,
SPP1, SRXN1, SRY, ST3GAL4, STAT3, STC1, STK26, SUMO2, SUMO3, SYP, TARDBP, TAS2R13, TAT, TBXA2R, TBXAS1, TCF3, TEAD1, TEK, TFPI2, TFRC, TGFA, TGFB1, TGFBR2, THBD, THPO,
TIGAR, TLR2, TLR4, TLR5, TM7SF2, TMEM119, TMSB4X, TNC, TNF, TNFAIP6, TNFRSF12A, TNFRSF1A, TNFRSF1B, TNFRSF9, TNFSF4, TP53, TP63, TRAF2, TREM2, TRIB3, TRIM21, TRPC6, TRPM2, TRPM7, TRPV1,
TRPV4, TSPAN33, TSPO, TUG1, TXN, TXN2, TXNIP, UBASH3B, UBQLN1, UCHL1, UGCG, USP14, UTRN, VDR, VEGFA, VEGFC, VIM, VPS4B, VPS51, VWF, XBP1, XIAP, XYLT2, YWHAZ, ZBTB7C,
ZC3H12A

Set: Cerebral Infarction
Link: https://www.disgenet.org/browser/0/1/0/C0007785
